Organism: Rattus norvegicus
Source: miEAA, miRBase Seed family mature

microRNAs (1):
- rno-miR-5132-5p

microRNA set: GUGGGGC
